GO term: D-arabinono-1,4-lactone oxidase activity
Species: Candida tropicalis MYA-3404
Database: Gene Ontology annotations
Description: Catalysis of the reaction: D-arabinono-1,4-lactone + O2 = dehydro-D-arabinono-1,4-lactone + H2O2 + H+.
Identifier: GO:0003885
Parent terms: is a oxidoreductase activity, acting on the CH-OH group of donors, oxygen as acceptor
Aspect: molecular function
Evidence codes: IEA electronic annotation

Genes annotated directly (1):
- ALO1 (D-arabinono-1,4-lactone oxidase): enables, IEA
